# autosomal dominant limb-girdle muscular dystrophy type 1

Organism: Saccharomyces cerevisiae S288C
Source: Alliance of Genome Resources disease annotations
Evidence codes: IMP mutant phenotype; ISS sequence or structural similarity

An autosomal dominant limb-girdle muscular dystrophy that has material basis in heterozygous mutation in the DNAJB6 gene on chromosome 7q36.

Associated genes (1):
- SIS1 (type II HSP40 co-chaperone SIS1): implicated, IMP PMID:24920671; IMP PMID:32427588; IMP PMID:35931773; 3 more

Identifier: DOID:0110305
Synonyms: autosomal dominant limb-girdle muscular dystrophy 1; AUTOSOMAL DOMINANT LIMB-GIRDLE MUSCULAR DYSTROPHY TYPE 1D (DNAJB6); autosomal dominant limb-girdle muscular dystrophy type 1E; LGMD1D; LGMD1E; LGMDD1
Parent terms: is a autosomal dominant limb-girdle muscular dystrophy
